microRNA: mmu-miR-30a-5p (part 2 of 2)
Species: Mus musculus
Database: DIANA-TarBase v9

Targets supported by HITS-CLIP, continued:
Naa25 Naa30 Naa35 Naa40 Naa50 Nab2 Nabp1 Nacc1 Nacc2 Nadk Nadk2 Nagpa Nampt Nanos1 Nap1l1 Nap1l4 Nars1 Nat1 Nat8 Nat8f1 Nav1 Nbas Nbea Nbeal1 Nbr1
Ncam1 Ncapd2 Ncapd3 Ncapg2 Ncaph Ncbp1 Ncdn Nceh1 Ncf1 Nck1 Nck2 Nckap1 Nckap1l Ncoa2 Ncoa3 Ncoa6 Ncoa7 Ncor1 Ncor2 Ndel1 Ndfip2 Ndnf Ndrg2 Ndrg3 Ndst1
Ndufa10 Ndufa9 Ndufaf1 Ndufb5 Ndufb9 Ndufc1 Ndufc2 Ndufs1 Ndufs2 Ndufs3 Ndufs4 Ndufv1 Neb Necap1 Necap2 Nedd1 Nedd4 Nedd4l Nedd9 Nefm Neil3 Nek4 Nek7 Nek9 Nelfa
Nelfb Nemp1 Nemp2 Neto2 Neu3 Nf1 Nfat5 Nfatc1 Nfatc2 Nfatc2ip Nfatc3 Nfe2l2 Nfia Nfib Nfix Nfkb1 Nfkbia Nfkbib Nfkbid Nfkbiz Nfrkb Nfs1 Nfu1 Nfx1 Nfya
Nfyb Ngdn Ngly1 Nhlrc2 Nhlrc3 Nhsl2 Nhsl3 Nid1 Nif3l1 Nin Nipa2 Nipal1 Nipbl Nisch Nkain2 Nkap Nkrf Nktr Nlk Nln Nlrp10 Nlrp3 Nmd3 Nmi Nmt1
Nmt2 Nnt Noazfp Nob1 Noc3l Noct Nol10 Nol11 Nol4l Nol6 Nop56 Nop58 Nopchap1 Notch2 Npat Npc1 Npepl1 Npepps Npr1 Npr2 Nptn Npy1r Nqo1 Nr1d1 Nr1d2
Nr1h3 Nr2c1 Nr3c1 Nr4a1 Nr4a2 Nr4a3 Nr5a2 Nr6a1 Nrap Nras Nrbp1 Nrdc Nrde2 Nrep Nrip1 Nrn1 Nrp1 Nrp2 Nrxn1 Nrxn3 Nsa2 Nsd1 Nsd2 Nsd3 Nsf
Nsg1 Nsg2 Nsl1 Nsmaf Nt5c2 Nt5dc1 Nt5dc3 Nt5e Ntaq1 Nthl1 Ntm Nub1 Nucb1 Nucks1 Nudcd1 Nudcd3 Nudt19 Nudt21 Nufip2 Numa1 Numb Nup107 Nup153 Nup155 Nup160
Nup188 Nup210 Nup42 Nup58 Nup88 Nup98 Nus1 Nvl Nxf1 Nxpe3 Nxt2 Oas3 Oat Obi1 Obscn Ociad1 Ofd1 Oga Ogdh Ogdhl Ogfr Ogn Ogt Oit3 Ola1
Omg Opcml Ophn1 Optn Or5v1b Orai1 Orc1 Orc2 Orc3 Orc4 Orc5 Orc6 Ormdl1 Osbpl2 Osbpl5 Osbpl8 Osbpl9 Osgepl1 Ostf1 Ostm1 Otud1 Otud4 Otud5 Otud6b Otud7b
Otulinl Ovol1 Oxa1l Oxct1 Oxld1 Oxr1 Oxsr1 P2ry1 P2ry10b P2ry12 P2ry4 P2ry6 P4ha1 P4ha2 P4hb Pabir2 Pabpc1 Pacs2 Pafah1b1 Pafah1b2 Pag1 Paics Paip1 Paip2 Pak1ip1
Pak2 Pak6 Pakap Palb2 Palld Pals2 Pam Pan3 Pank1 Pank3 Panx1 Papola Papolg Papss2 Paqr7 Paqr9 Parg Park7 Parm1 Parp1 Parp11 Parp12 Parp14 Parp16 Parp2
Parp6 Parp8 Parp9 Parpbp Parva Patj Patl1 Patz1 Paxbp1 Paxip1 Pbdc1 Pbld1 Pbrm1 Pcbd2 Pcbp2 Pcbp3 Pccb Pcdh10 Pcdh11x Pcdh7 Pcdh9 Pcdhgc3 Pcf11 Pcgf3 Pcgf5
Pck1 Pclo Pcm1 Pcmtd2 Pcna Pcsk5 Pctp Pcyt1a Pcyt2 Pdcd10 Pdcd1lg2 Pdcd4 Pdcd6ip Pdcl Pde12 Pde3b Pde4b Pde4d Pde4dip Pde7a Pdgfra Pdha1 Pdhb Pdik1l Pdk1
Pdk2 Pdk3 Pdk4 Pdlim1 Pdp2 Pdpk1 Pdpr Pds5b Pdss1 Pdxdc1 Pdzd8 Pdzrn3 Pea15a Peak1 Pecam1 Pecr Pef1 Peg10 Peg3 Peli1 Per2 Pex11a Pex13 Pex2 Pex5
Pex7 Pfas Pfkfb3 Pfkl Pfkm Pfkp Pfn2 Pgam5 Pgap4 Pgbd1 Pgcka1 Pggt1b Pgm1 Pgm2l1 Pgp Pgrmc1 Pgs1 Phactr2 Phactr4 Phaf1 Phax Phc3 Pheta1 Phf12 Phf14
Phf19 Phf2 Phf20 Phf21a Phf3 Phf6 Phf8 Phip Phka1 Phka2 Phlpp1 Phlpp2 Phospho1 Phrf1 Phtf2 Pi4k2b Pias1 Pias2 Picalm Pid1 Piga Pigb Pigk Pigm Pign
Pigs Pigu Pigw Pik3c2a Pik3c2b Pik3c3 Pik3ca Pik3cb Pik3cd Pik3r1 Pik3r3 Pik3r6 Pikfyve Pim1 Pim3 Pin1 Pip4k2a Pip4k2b Pip4p1 Pip5k1c Pirb Pitpna Pitpnb Pitpnc1 Pitpnm1
Pitpnm2 Pja1 Pja2 Pkia Pkm Pkn2 Pknox1 Pkp2 Pkp4 Pla2g15 Pla2g4a Pla2g6 Plaa Plaat3 Plagl2 Plau Plcd1 Plce1 Plcg1 Plcxd2 Pld3 Plec Plekha1 Plekha3 Plekha5
Plekhb2 Plekhf2 Plekhm1 Plekhm2 Plekhm3 Plekho2 Plg Plgrkt Plin2 Plin3 Plin4 Plk1 Plk3 Plk4 Plod1 Plod2 Plp1 Plpbp Plpp1 Plpp3 Plpp6 Plppr2 Plppr4 Plrg1 Pls3
Plscr3 Plxna1 Plxna2 Plxna4 Plxnc1 Pmm2 Pmp22 Pmpca Pmpcb Pnisr Pnkd Pnn Pno1 Pnpla6 Pnpla8 Pnpt1 Pnrc1 Pofut1 Poglut2 Pogz Pola1 Pola2 Pold3 Pold4 Poldip2
Poldip3 Pole3 Polh Poli Polk Polr1a Polr1d Polr1e Polr1h Polr2a Polr2g Polr2m Polr3a Polr3e Polr3f Polr3g Pom121 Pomp Pon2 Pon3 Popdc2 Pot1b Pou2af1 Pou2f1 Pou2f2
Pou6f1 Ppa1 Ppard Ppargc1a Ppargc1b Ppfia1 Pphln1 Ppib Ppic Ppid Ppig Ppih Ppil2 Ppil4 Ppip5k1 Ppip5k2 Ppm1a Ppm1b Ppm1e Ppm1g Ppm1h Ppm1k Ppme1 Ppp1cb Ppp1r11
Ppp1r12a Ppp1r12b Ppp1r13l Ppp1r14c Ppp1r15b Ppp1r18 Ppp1r3a Ppp1r3c Ppp2ca Ppp2r1a Ppp2r2a Ppp2r2c Ppp2r2d Ppp2r3a Ppp2r3c Ppp2r5a Ppp2r5c Ppp2r5d Ppp2r5e Ppp3ca Ppp3cb Ppp3cc Ppp3r1 Ppp4r2 Ppp4r3a
Ppp4r3b Ppp5c Ppp6c Ppp6r1 Ppp6r3 Pptc7 Ppwd1 Prc1 Prdm1 Prdm10 Prdm15 Prdm4 Prdx3 Prdx4 Prdx5 Prdx6 Prelid1 Prep Prex2 Prim2 Prkaa1 Prkaa2 Prkab2 Prkaca Prkacb
Prkar1a Prkar2a Prkca Prkcb Prkcd Prkch Prkci Prkcq Prkcsh Prkd3 Prkdc Prkx Prlr Prmt1 Prmt5 Prmt6 Prnp Prodh Pros1 Proser1 Prpf4 Prpf40a Prpf4b Prpf8 Prps1
Prps1l3 Prps2 Prpsap1 Prr11 Prr14 Prr36 Prrc1 Prrc2a Prrc2b Prrc2c Prrg1 Prrt2 Prss53 Prune1 Prune2 Psat1 Psd3 Psd4 Psen1 Psen2 Psma1 Psma2 Psma3 Psma6 Psma7
Psmb1 Psmb2 Psmb8 Psmc2 Psmc3 Psmc6 Psmd11 Psmd12 Psmd14 Psmd2 Psmd6 Psmd8 Psme2b Psme3 Psme4 Pspc1 Ptafr Ptar1 Ptbp1 Ptbp2 Ptbp3 Ptch1 Ptchd1 Pten Ptger2
Ptger4 Ptges3 Ptgfrn Ptgr3 Ptk7 Ptma Ptp4a1 Ptp4a2 Ptpa Ptpn11 Ptpn12 Ptpn2 Ptpn21 Ptpn22 Ptpn3 Ptpn4 Ptpn7 Ptpn9 Ptpra Ptprb Ptprc Ptprd Ptpre Ptprf Ptprg
Ptprj Ptprz1 Ptrhd1 Pttg1ip Pum1 Pum2 Pum3 Pura Purb Purg Pus10 Pwp1 Pwwp2a Pxdc1 Pxdn Pxmp2 Pxmp4 Pxn Pycard Pygm Pzp2 Qars1 Qki Qng1 Qrich1
Qrsl1 Qser1 R3hdm1 R3hdm2 Rab10 Rab11a Rab11fip1 Rab11fip2 Rab11fip3 Rab11fip5 Rab12 Rab14 Rab18 Rab1a Rab21 Rab22a Rab23 Rab27a Rab28 Rab2a Rab2b Rab30 Rab32 Rab33b Rab35
Rab3gap1 Rab3gap2 Rab3ip Rab4b Rab5b Rab5if Rab6a Rab6b Rab7 Rab8a Rab8b Rabac1 Rabep1 Rabgap1 Rabgap1l Rabggtb Rac1 Rac2 Rack1 Rad17 Rad21 Rad23b Rad50 Rad51 Rad54b
Rad54l2 Raf1 Rai1 Rai14 Rai2 Ralb Ralbp1 Ralgapa1 Ralgapa2 Ralgapb Ralgds Ralgps1 Raly Ranbp2 Ranbp6 Ranbp9 Rap1a Rap1b Rap1gds1 Rap2b Rap2c Rapgef2 Rapgef4 Rapgef6 Raph1
Rarb Rarg Rars1 Rars2 Rasa1 Rasa2 Rasa3 Rasd1 Rasgef1a Rasgef1b Rasgrp1 Rasl11b Rassf1 Rassf2 Rassf8 Raver1 Rb1 Rb1cc1 Rbbp6 Rbbp7 Rbbp9 Rbck1 Rbl1 Rbl2 Rbm12
Rbm12b2 Rbm15 Rbm15b Rbm25 Rbm26 Rbm27 Rbm33 Rbm39 Rbm4 Rbm47 Rbm5 Rbm6 Rbm7 Rbms1 Rbpj Rc3h1 Rc3h2 Rcan1 Rcan2 Rcbtb1 Rcc2 Rchy1 Rcor1 Rcor3 Rdx
Reck Recql Reep1 Reep3 Reep4 Rel Relch Rer1 Rere Resf1 Rest Retreg1 Retreg2 Retreg3 Retsat Rev1 Rev3l Rfc2 Rfc3 Rffl Rftn1 Rfx1 Rfx3 Rfx5 Rfx7
Rfxap Rgcc Rgl1 Rgl2 Rgmb Rgn Rgp1 Rgs1 Rgs12 Rgs17 Rgs2 Rgs3 Rgs8 Rhbdd1 Rheb Rhebl1 Rhno1 Rhob Rhobtb1 Rhobtb3 Rhof Rhog Rhoq Rhot1 Ric1
Rictor Rif1 Rigi Rimoc1 Riok1 Riok2 Riok3 Ripk1 Ripk2 Ripk3 Ripor1 Ripor2 Rlf Rlim Rmdn1 Rmnd5a Rmnd5b Rnaseh2b Rnasek Rnasel Rnaset2a Rnf103 Rnf11 Rnf111 Rnf115
Rnf123 Rnf128 Rnf13 Rnf138 Rnf139 Rnf145 Rnf146 Rnf149 Rnf150 Rnf152 Rnf157 Rnf169 Rnf19a Rnf19b Rnf2 Rnf213 Rnf216 Rnf217 Rnf220 Rnf31 Rnf38 Rnf4 Rnf41 Rnf44 Rnf6
Rnf7 Rnf8 Rnft1 Rngtt Rnmt Rnpc3 Rnpepl1 Ro60 Rock1 Rock2 Rogdi Ropn1l Rora Rp2 Rpa2 Rpe Rpf1 Rpf2 Rpgrip1l Rpia Rpl15 Rpl22l1 Rpl4 Rplp0 Rpn1
Rpp14 Rprd1a Rprd2 Rps18-ps6 Rps19 Rps6ka1 Rps6ka3 Rps6ka5 Rps6kb1 Rps6kc1 Rptor Rrad Rraga Rragb Rragc Rragd Rras Rrbp1 Rreb1 Rrm1 Rrm2 Rrn3 Rrp1 Rsbn1 Rsbn1l
Rsf1 Rsl1d1 Rspry1 Rtf1 Rtkn Rtl5 Rtn1 Rtn3 Rtn4 Rtn4r Rttn Rubcn Rundc1 Rundc3b Runx1 Runx3 Rwdd4a Rxra Ryk Ryr2 S100a10 S100pbp S1pr1 S2bpcox16 Sac3d1
Sack1h Sacm1l Sacs Samd4 Samd4b Samd8 Samd9l Samhd1 Samsn1 Samtor Sanbr Sap130 Sap30 Sar1a Sar1b Saraf Sardh Sash1 Satb1 Sav1 Sbds Sbf1 Sbk1 Sbno1 Sbno2
Sc5d Scaf11 Scaf8 Scai Scamp1 Scamp5 Scaper Scara5 Scarb2 Sccpdh Scd2 Schip1 Scly Scmh1 Scn1a Scn2a Scn2b Scn3a Scn5a Scn8a Scrn3 Scyl1 Scyl2 Scyl3 Sdc2
Sdc3 Sdc4 Sdcbp Sdf2 Sdha Sdhd Sdk2 Sdr39u1 Sds Sec11a Sec11c Sec13 Sec14l1 Sec16a Sec22c Sec23a Sec23b Sec23ip Sec24a Sec24b Sec24c Sec24d Sec31a Sec61a2 Sec61bl
Sec62 Sec63 Secisbp2l Seh1l Sel1l Sel1l3 Sele Selenoi Selenok Selenop Selenot Selp Sema3a Sema4b Sema4c Sema4d Sema6a Sema6d Sema7a Senp1 Senp2 Senp5 Senp6 Senp7 Senp8
Sephs1 Sept2 Septin1 Septin11 Septin2 Septin6 Septin7 Septin8 Serbp1 Serf2 Serinc1 Serinc3 Serinc5 Serp1 Serpina3m Serpina3n Serpinb6a Serpinb6b Serpinb8 Serpine2 Serpinf2 Sertad2 Sesn1 Sesn3 Set
Setbp1 Setd1a Setd1b Setd2 Setd3 Setd5 Setd7 Setdb1 Setmar Setx Sf1 Sf3a3 Sf3b1 Sf3b3 Sf3b4 Sfmbt2 Sfr1 Sfrp1 Sfswap Sft2d2 Sfxn1 Sfxn3 Sgcb Sgk1 Sgk3
Sgms1 Sgo1 Sgpl1 Sgpp1 Sh2b3 Sh2d1a Sh3bgrl Sh3bp5 Sh3glb1 Sh3kbp1 Sh3pxd2a Sh3pxd2b Sh3rf1 Shank3 Shisa4 Shisa5 Shoc2 Shroom4 Siae Siah2 Sidt2 Siglec1 Sigmar1 Sik1 Sik2
Sik3 Sike1 Sil1 Simc1 Sin3a Sipa1l1 Sipa1l2 Sirpa Sirpb1b Sirt1 Sirt3 Siva1 Ska2 Skap1 Ski Skic2 Skil Skp1 Skp2 Sla Slain1 Slain2 Slamf7 Slc10a3 Slc10a5
Slc10a7 Slc11a2 Slc12a2 Slc12a6 Slc16a1 Slc16a3 Slc16a5 Slc17a2 Slc19a2 Slc1a2 Slc1a3 Slc1a5 Slc20a2 Slc22a5 Slc23a1 Slc23a2 Slc25a12 Slc25a13 Slc25a15 Slc25a17 Slc25a20 Slc25a23 Slc25a24 Slc25a33 Slc25a34
Slc25a36 Slc25a37 Slc25a40 Slc25a42 Slc25a46 Slc25a47 Slc25a51 Slc26a2 Slc27a2 Slc29a3 Slc2a2 Slc2a3 Slc30a1 Slc30a4 Slc30a5 Slc30a6 Slc30a7 Slc30a9 Slc33a1 Slc35a4 Slc35a5 Slc35b2 Slc35b3 Slc35b4 Slc35c1
Slc35d1 Slc35d2 Slc35d3 Slc35e1 Slc35e2 Slc35f5 Slc35f6 Slc35h1 Slc36a1 Slc36a4 Slc37a1 Slc37a2 Slc37a3 Slc38a1 Slc38a2 Slc38a4 Slc38a7 Slc38a9 Slc39a10 Slc39a14 Slc39a9 Slc40a1 Slc41a1 Slc41a2 Slc43a2
Slc44a1 Slc44a2 Slc49a4 Slc4a1ap Slc4a3 Slc4a4 Slc4a7 Slc5a3 Slc61a1 Slc6a17 Slc6a6 Slc6a9 Slc71a2 Slc72a1 Slc7a1 Slc7a2 Slc7a5 Slc7a6 Slc7a8 Slc8a1 Slc8a2 Slc9a1 Slc9a8 Slco1a1 Slco1b2
Slco1c1 Slco3a1 Slco4a1 Slco5a1 Slf1 Slf2 Slfn1 Slfn3 Slfn5 Slk Slmap Slx9 Smad2 Smad3 Smad4 Smad5 Smad7 Smad9 Smap1 Smarca5 Smarcal1 Smarcb1 Smarcc1 Smarcc2 Smarcd2
Smc1a Smc2 Smc4 Smc5 Smchd1 Smcr8 Smg1 Smg5 Smg6 Smg7 Smim10l1 Smim14 Smim15 Smim46 Smoc1 Smpd1 Smpd2 Smpx Smu1 Smug1 Smurf1 Smurf2 Smyd5 Snai2 Snapc1
Snapc3 Snd1 Snrk Snrpa1 Snrpe Snupn Snw1 Snx1 Snx10 Snx12 Snx13 Snx14 Snx18 Snx2 Snx27 Snx3 Snx30 Snx33 Snx4 Snx5 Snx6 Snx8 Snx9 Soat1 Sobp
Socs1 Socs2 Socs3 Socs5 Socs6 Socs7 Son Sorbs1 Sorbs2 Sos1 Sox12 Sox4 Sp1 Sp2 Sp3 Sp4 Spacdr Spag5 Spag7 Spag9 Spart Spast Spata2 Spc25 Spcs3
Spdl1 Specc1 Spen Spin1 Spin4 Spn Spop Spopl Spp1 Sppl2a Sppl3 Spr Spred1 Sprtn Spry1 Spry2 Spryd3 Sptan1 Sptb Sptbn1 Sptlc2 Sptssa Spty2d1 Sqle Srbd1
Srcap Srd5a3 Srebf1 Srek1 Srfbp1 Srgap1 Srgap3 Srgn Srp19 Srp68 Srp72 Srpk2 Srprb Srsf1 Srsf10 Srsf2 Srsf3 Srsf4 Srsf7 Ss18 Ss18l1 Ssbp2 Ssbp3 Ssh1 Ssh2
Ssna1 Ssr1 Ssr3 Ssr4 St13 St3gal5 St6gal1 St6galnac6 St7 St8sia4 St8sia6 Stag1 Stag2 Stam Stam2 Stambp Stambpl1 Stard4 Stard5 Stard7 Stat1 Stat2 Stat3 Stat4 Stat5a
Stat5b Stat6 Stau2 Stbd1 Stc1 Stc2 Steap2 Stim2 Stimate Sting1 Stk11 Stk17b Stk24 Stk3 Stk35 Stk38 Stk38l Stk39 Stk4 Stmp1 Stom Stradb Strip1 Strip2 Strn
Strn3 Strn4 Stt3a Stt3b Stx11 Stx12 Stx16 Stx17 Stx7 Stxbp1 Stxbp3 Stxbp5 Stxbp6 Sub1 Sucla2 Suclg2 Suco Sugt1 Sumo3 Suox Supt16 Supt20 Supt5 Surf4 Susd6
Suz12 Svil Svop Swap70 Swt1 Syap1 Syf2 Syn1 Syn2 Syncrip Syne1 Syngr2 Syngr3 Synj1 Synpr Synrg Sypl1 Syt1 Syvn1 Szrd1 Tab2 Tab3 Tacc1 Tacc2 Tada2a
Tada3 Taf1 Taf10 Taf2 Taf4 Taf5 Taf7 Tanc2 Tango2 Tank Taok1 Taok3 Tap2 Tarbp1 Tardbp Tars1 Tars2 Tasl Tasor Tasor2 Tasp1 Tatdn3 Tax1bp1 Tbc1d1 Tbc1d10a
Tbc1d10b Tbc1d14 Tbc1d15 Tbc1d16 Tbc1d22b Tbc1d23 Tbc1d24 Tbc1d31 Tbc1d32 Tbc1d4 Tbc1d8b Tbc1d9b Tbca Tbcel Tbck Tbk1 Tbl1xr1 Tbl2 Tbl3 Tbpl1 Tbrg4 Tbx20 Tceanc Tceanc2 Tcerg1
Tcf12 Tcf25 Tcf4 Tcf7 Tcf7l2 Tcirg1 Tcp1 Tcp11l2 Tdo2 Tecpr1 Tecpr2 Tecr Tenm3 Tent2 Tent4b Tent5a Tent5c Tepsin Terf1 Tes Tet1 Tet2 Tet3 Tex10 Tex2
Tex261 Tex9 Tfam Tfb1m Tfdp1 Tfg Tfpi Tfr2 Tfrc Tgds Tgfbi Tgfbr1 Tgfbr2 Tgm2 Tgoln1 Tgs1 Thada Thbd Thbs1 Themis Thnsl1 Thoc1 Thoc2 Thoc5 Thoc7
Tial1 Tiam1 Ticrr Tigd2 Tigit Timm17a Timm22 Timm9 Timp2 Timp3 Tiparp Tipin Tiprl Tirap Tjp1 Tlcd3a Tlcd4 Tle4 Tle5 Tlk1 Tlk2 Tln1 Tlr13 Tlr7 Tm6sf1
Tm9sf1 Tm9sf2 Tm9sf3 Tmbim4 Tmcc1 Tmco1 Tmco4 Tmed1 Tmed3 Tmed4 Tmed7 Tmeff1 Tmem106b Tmem108 Tmem109 Tmem115 Tmem117 Tmem123 Tmem127 Tmem131 Tmem131l Tmem135 Tmem144 Tmem147 Tmem14c
Tmem151b Tmem154 Tmem161a Tmem164 Tmem165 Tmem167b Tmem168 Tmem170 Tmem170b Tmem176a Tmem178 Tmem179b Tmem18 Tmem181a Tmem184c Tmem19 Tmem209 Tmem216 Tmem220 Tmem229a Tmem245 Tmem254 Tmem258 Tmem26 Tmem260
Tmem263 Tmem268 Tmem33 Tmem38a Tmem39b Tmem40 Tmem41a Tmem43 Tmem45a Tmem50a Tmem50b Tmem59 Tmem60 Tmem62 Tmem63b Tmem64 Tmem65 Tmem68 Tmem70 Tmem87a Tmem87b Tmem88 Tmem98 Tmf1 Tmod2
Tmod3 Tmpo Tmppe Tmprss13 Tmprss6 Tmx1 Tmx3 Tnfaip1 Tnfaip3 Tnfrsf10b Tnfrsf1b Tnfrsf21 Tnfrsf26 Tnfrsf8 Tnfsf8 Tnfsf9 Tnik Tnip1 Tnks Tnks2 Tnni3k Tnnt2 Tnpo1 Tnpo2 Tnrc6a
Tnrc6b Tnrc6c Tns1 Tns3 Tnxb Tob1 Tob2 Togaram1 Togaram2 Tollip Tom1l2 Tomm40l Tomm5 Tomm70a Top1 Top2a Top2b Topors Tor1aip1 Tor1aip2 Tor1b Tor3a Tox Tox3 Tpcn1
Tpcn2 Tpd52 Tpd52l2 Tpi1 Tpm1 Tpm4 Tpp2 Tpr Tprg1l Tprkb Tpst1 Tra2a Trabd2b Traf1 Traf2 Traf3 Traf3ip2 Traf6 Trak2 Tram1 Trap1 Trappc1 Trappc10 Trappc13 Trappc14
Trappc3 Trappc5 Trappc8 Trib1 Trim12c Trim14 Trim2 Trim23 Trim24 Trim25 Trim30a Trim33 Trim34a Trim35 Trim36 Trim37 Trim44 Trim59 Trim7 Trim72 Trio Trip11 Trip12 Trip13 Trip4
Trmt10a Trmt11 Trmt1l Trmt2a Trmt5 Trmt6 Trnt1 Trp53inp1 Trp53inp2 Trpm4 Trpm7 Trps1 Trpv2 Trrap Trub1 Tsc1 Tsc2 Tsc22d1 Tsc22d2 Tsc22d3 Tshz1 Tspan12 Tspan3 Tspan9 Tspyl1
Tsr1 Tst Ttc1 Ttc14 Ttc17 Ttc3 Ttc38 Ttc39b Ttc9c Ttl Ttll4 Ttn Ttpa Ttyh3 Tuba1a Tuba1c Tuba4a Tuba8 Tubb5 Tubd1 Tube1 Tubgcp2 Tubgcp3 Tubgcp4 Tubgcp5
Tuft1 Tusc3 Tut4 Tut7 Twf1 Twsg1 Txk Txlnb Txndc11 Txndc12 Txndc16 Txnip Txnl1 Txnrd1 Txnrd3 Tymp U2af1 U2surp Uap1l1 Uba1 Uba6 Ubac2 Ubap1 Ubap2 Ubap2l
Ubash3b Ube2b Ube2d3 Ube2f Ube2g1 Ube2j1 Ube2k Ube2r2 Ube2w Ube2z Ube3a Ube3c Ube4a Ube4b Ubfd1 Ubl3 Ubl4a Ubl5 Ubn1 Ubn2 Ubp1 Ubqln1 Ubr1 Ubr2 Ubr3
Ubr4 Ubr5 Ubr7 Ubtd1 Ubxn2a Ubxn4 Ubxn6 Ubxn7 Uchl3 Uck2 Ucp2 Ufd1 Ufsp2 Ugcg Ugdh Ugp2 Ugt1a6b Ugt2b34 Ugt2b35 Ugt2b36 Ugt2b5 Ugt3a1 Ugt8a Uhmk1 Uhrf1
Ulk1 Ulk2 Umad1 Umps Unc119 Unc119b Unc13c Unc50 Unc5c Unc93b1 Ung Unk Upb1 Upf2 Uqcc6 Uqcr10 Uqcrc2 Urb1 Urb2 Usb1 Usf3 Uso1 Usp12 Usp13 Usp14
Usp15 Usp2 Usp21 Usp22 Usp24 Usp25 Usp28 Usp3 Usp31 Usp32 Usp33 Usp34 Usp37 Usp38 Usp4 Usp45 Usp47 Usp48 Usp49 Usp5 Usp53 Usp6nl Usp8 Usp9x Uspl1
Utp14b Utp15 Utp18 Utp20 Utp4 Utrn Uty Uvrag Vac14 Vamp2 Vamp3 Vamp4 Vapa Vapb Vash2 Vasp Vat1 Vav3 Vcam1 Vcl Vcp Vcpip1 Vdac1 Vdac2 Vegfa
Vezf1 Vezt Vgll3 Vim Vipas39 Virma Vkorc1l1 Vldlr Vma21 Vopp1 Vps11 Vps13a Vps13c Vps13d Vps16 Vps18 Vps26b Vps33a Vps35 Vps37a Vps37b Vps4b Vps50 Vps54 Vps8
Vps9d1 Vrk1 Vrk2 Vti1b Vwa5a Wac Wapl Wars1 Wasf2 Washc2 Washc4 Washc5 Wasl Wbp11 Wbp1l Wbp2 Wbp4 Wdfy1 Wdfy3 Wdr11 Wdr13 Wdr18 Wdr20 Wdr26 Wdr3
Wdr33 Wdr37 Wdr43 Wdr44 Wdr48 Wdr7 Wdr75 Wdr76 Wdr82 Wdr91 Wee1 Wipf1 Wipf2 Wipf3 Wipi1 Wiz Wnk1 Wnk2 Wnk3 Wnt4 Wrn Wwc1 Wwp1 Wwtr1 Xab2
Xbp1 Xdh Xiap Xirp1 Xk Xkr5 Xpnpep1 Xpnpep3 Xpo1 Xpo4 Xpo5 Xpo6 Xpo7 Xpot Xpr1 Xrcc4 Xrcc6 Xrn1 Xrn2 Xxylt1 Xylb Yaf2 Yap1 Yars1 Ybx3
Yeats2 Yes1 Yipf5 Yipf6 Yme1l1 Yod1 Ypel2 Ypel4 Ypel5 Ythdc1 Ythdc2 Ythdf1 Ythdf3 Ywhab Ywhag Ywhah Ywhaq Ywhaz Yy1 Zap70 Zbed6 Zbtb1 Zbtb10 Zbtb11 Zbtb16
Zbtb18 Zbtb20 Zbtb21 Zbtb24 Zbtb25 Zbtb34 Zbtb35 Zbtb37 Zbtb38 Zbtb39 Zbtb4 Zbtb41 Zbtb44 Zbtb47 Zbtb6 Zbtb7a Zbtb7b Zbtb8os Zc3h12c Zc3h12d Zc3h13 Zc3h15 Zc3h6 Zc3h7a Zc3hav1
Zc3hav1l Zc3hc1 Zcchc14 Zcchc2 Zcchc24 Zcchc3 Zcchc4 Zcchc8 Zcchc9 Zdhhc12 Zdhhc13 Zdhhc17 Zdhhc18 Zdhhc20 Zdhhc21 Zdhhc5 Zdhhc6 Zdhhc9 Zeb1 Zeb2 Zfand4 Zfand5 Zfand6 Zfat Zfc3h1
Zfhx3 Zfhx4 Zfp1 Zfp106 Zfp141 Zfp142 Zfp143 Zfp148 Zfp174 Zfp207 Zfp236 Zfp24 Zfp26 Zfp260 Zfp266 Zfp280b Zfp280c Zfp280d Zfp281 Zfp292 Zfp317 Zfp318 Zfp326 Zfp354c Zfp36l1
Zfp382 Zfp384 Zfp395 Zfp407 Zfp420 Zfp422 Zfp445 Zfp451 Zfp46 Zfp507 Zfp512 Zfp516 Zfp518a Zfp518b Zfp521 Zfp53 Zfp560 Zfp568 Zfp597 Zfp609 Zfp612 Zfp638 Zfp639 Zfp644 Zfp65
Zfp652 Zfp654 Zfp655 Zfp664 Zfp68 Zfp687 Zfp704 Zfp706 Zfp708 Zfp710 Zfp712 Zfp715 Zfp729a Zfp738 Zfp746 Zfp758 Zfp770 Zfp800 Zfp809 Zfp827 Zfp830 Zfp831 Zfp839 Zfp871 Zfp937
Zfp938 Zfp943 Zfp984 Zfpm2 Zfr Zfx Zfyve1 Zfyve26 Zhx1 Zhx3 Zic1 Zkscan1 Zkscan14 Zkscan3 Zkscan7 Zmat2 Zmat3 Zmiz1 Zmpste24 Zmym1 Zmym2 Zmym3 Zmym4 Zmym5 Zmynd11
Zmynd8 Znfx1 Znrf1 Znrf2 Znrf3 Zranb1 Zranb3 Zrsr1 Zrsr2 Zscan12 Zswim7 Zswim8 Zup1 Zwilch Zxdc Zyg11b Zyx Zzef1 Zzz3

Targets supported by HITS-CLIP, Microarrays (6):
- Alg8 (ALG8 alpha-1,3-glucosyltransferase)
- Cmya5 (cardiomyopathy associated 5)
- Egr3 (early growth response 3)
- Notch1 (notch 1)
- Sdad1 (SDA1 domain containing 1)
- Uroc1 (urocanase domain containing 1)

Targets supported by HITS-CLIP, Western Blot (2):
- Runx2 (runt related transcription factor 2)
- Smad1 (SMAD family member 1)

Targets supported by Microarrays (15):
- Cftr (CF transmembrane conductance regulator)
- Ermn (ermin, ERM-like protein)
- Gab3 (growth factor receptor bound protein 2-associated protein 3)
- Gcm1 (glial cells missing homolog 1)
- Isg15 (ISG15 ubiquitin-like modifier)
- Ky (kyphoscoliosis peptidase)
- Lzts3 (leucine zipper, putative tumor suppressor family member 3)
- Or2v1 (olfactory receptor family 2 subfamily V member 1)
- Pinx1 (PIN2/TERF1 interacting, telomerase inhibitor 1)
- Pnma2 (paraneoplastic antigen MA2)
- Scn3b (sodium channel, voltage-gated, type III, beta)
- Skida1 (SKI/DACH domain containing 1)
- Slc16a7 (solute carrier family 16 (monocarboxylic acid transporters), member 7)
- Tcstv5a (Tcstv family member 5A)
- Usp18 (ubiquitin specific peptidase 18)
